Organism: Homo sapiens
Source: SignatureDB (Staudt laboratory)

Genes (100):
- CRYBG1
- AIM2
- ATF3
- BACH2
- BCL2A1
- BCL2L1
- BIRC3
- BTG2
- BZW2
- CALD1
- CCL3
- CCL4
- CD200
- CD4
- CD40LG
- CD44
- CD55
- CD72
- CD83
- CDK6
- CFLAR
- CHD1
- CSF1
- CSF2
- CTLA4
- DDX21
- DUSP2
- DUSP5
- DUSP6
- AGO2
- ELL2
- ETV3
- FASLG
- FOS
- FOSB
- FOSL2
- FYN
- GEM
- GNG4
- GPR18
- GZMB
- ICAM1
- IER3
- IFNG
- IL10
- IL13
- IL2
- IL21R
- IL4
- IL6ST
- CXCL8
- IRF4
- KLF9
- LIF
- LRRC8B
- LTA
- MALAT1
- MAP3K8
- MAPKAPK2
- MIR155HG
- MYC
- NAMPT
- NFKB1
- NFKBIA
- NR4A2
- NR4A3
- ODC1
- PELI1
- PMAIP1
- POLR1C
- POU2F2
- PPP1R2
- PTGS2
- QSOX1
- REL
- RGS16
- SATB1
- SDC4
- SGK1
- SIAH2
- SLA
- SLC7A5
- SMOX
- SOCS3
- SPI1
- STARD4
- STAT5A
- TDG
- TESK1
- TFRC
- TNF
- TNFAIP3
- TNFSF8
- TNFSF9
- TRAF5
- TRIP10
- TRPM1
- XCL1
- YES1
- ZBED2

Gene list: TCELL PIIND4X FESKE FIG6
